Organism: Macaca mulatta
Source: Gene Ontology annotations
Aspect: biological process
Evidence codes: IEA electronic annotation

Genes annotated directly (1):
- LMO3 (LIM domain only 3): involved in, IEA

GO term: positive regulation of nuclear receptor-mediated glucocorticoid signaling pathway
Any process that activates or increases the frequency, rate or extent of nuclear receptor-mediated glucocorticoid signaling pathway.
Identifier: GO:2000324
Synonyms: positive regulation of glucocorticoid receptor signaling pathway; positive regulation of glucocorticoid receptor signalling pathway
Parent terms: is a positive regulation of intracellular steroid hormone receptor signaling pathway; is a regulation of nuclear receptor-mediated glucocorticoid signaling pathway
Regulates: positively regulates nuclear receptor-mediated glucocorticoid signaling pathway
